# REST (RE1 silencing transcription factor) (part 2 of 8)

Organism: Homo sapiens
Source: UniBind robust binding sites
Method: ChIP-seq peaks with a well-placed motif match, within 1000 bases of a transcription start site; from most of the collection's experiments

Genes with a site, most supported first, continued:
RPL13A, ZNF671, ERVK3-1, ENSG00000252211, TRIM28, TRIB2, AC009486.1, AC009486.2, LDAH, SUPT7L, SLC4A1AP, PPP1CB, THADA, CALM2, ENSG00000273269, FBXO11, XPO1, UGP2, ETAA1, LINC01829, SPR, VAMP8, EIF2AK3, ZNF514, ZNF2,
ENSG00000289685, CLASP1, NIFK-AS1, SAP130, IFIH1, CDCA7, ENSG00000289296, PRKRA, MIR1245A, MIR1245B, SLC39A10, BZW1, BZW1-AS1, CLK1, PLEKHM3, ACSL3, DOCK10, NDUFA10, ANKMY1, NRSN2-AS1, NRSN2, STK35, UBOX5, FASTKD5, TRMT6,
MCM8, ENSG00000286235, MKKS, SLX4IP, ACSS1, ID1, ENSG00000289875, PDRG1, NCOA6, SNHG17, AL162458.1, RIPOR3-AS1, DPM1, MOCS3, AURKA, CSTF1, TNFRSF6B, CCT8, WDR4, UBE2G2, ENSG00000236519, MCM3AP, YBEY, C21orf58, PCNT,
HIRA, MRPL40, SNAP29, PI4KA, TOP3B, IGLV3-21, Z93930.2, DRG1, ATF4, EP300-AS1, ALG12, CRELD2, BRPF1, CCDC174, EFHB, RAB5A, LRRFIP2, ENSG00000290046, SEC22C, MAP4, IMPDH2, AC137630.3, QRICH1, ENSG00000290315, GNAI2,
HEMK1, FOXP1, SENP7, AC026341.1, LINC02016, MBD4, IFT122, COMMD2, RAP2B, TTC14, TTC14-DT, AC131235.3, CAMK2N2, TRA2B, RPL39L, FBXO45, WDR53, NCBP2AS2, RNF4, SH3BP2, NOP14, GRK4, STX18, STX18-AS1, ANAPC4,
RFC1, N4BP2, PPAT, RUFY3, MOB1B, MOB1B-AS1, G3BP2, HELQ, MRPS18C, AFF1, PDLIM5, NEUROG2, LARP1B, MAML3, SMARCA5, ENSG00000279908, ZBTB35, PELO-AS1, IL6ST, IL6ST-DT, SREK1, AC025442.1, ENSG00000249085, AC123595.1, CAST,
FBXL17, ENSG00000286503, ENSG00000224032, SNORA13, REEP5, COMMD10, ENSG00000271918, SRFBP1, CSNK1G3, ENSG00000288766, PHAX, SLC22A4, CDKL3, JADE2, SEC24A, CAMLG, ETF1, ENSG00000289155, EIF4EBP3, RNF14, RARS1, FAF2, RMND5B, HNRNPAB, ENSG00000289390,
LINC00847, HEIH, ZFP62, MIR4638, TRIM41, WRNIP1, ENSG00000272277, CDKAL1, AL645941.3, RGL2, ENSG00000289100, SNRPC, PIM1, GTPBP2, VEGFA, TRAM2, TRAM2-AS1, B3GAT2, OOEP-AS1, SNHG5, RRAGD, UFL1, ENSG00000233797, FOXO3, SESN1,
AL359711.2, TSPYL1, CEP85L, MAN1A1, AL078600.1, NCOA7, LINC01010, BCLAF1, LOC124901408, SLC35D3, ZBTB2, LOC124901447, GET4, ACTB, AIMP2, PMS2, AC004895.1, ZNF12, POLR1F, AK3P3, OSBPL3, ENSG00000196295, MRPL32, ENSG00000256646, PPIA,
DMTF1, DMTF1-AS1, TMBIM7P, ZKSCAN5, LOC100128334, PLOD3, ZNHIT1, FIS1, DUS4L, COG5, DUS4L-BCAP29, IRF5, LINC-PINT, AC083862.3, TRIM24, REPIN1, SLC4A2, RHEB, ESYT2, ENSG00000289473, LOC105379230, CCAR2, TRIM35, ERLIN2, LOC102723701,
EIF4EBP1, TACC1, KAT6A, VDAC3, THAP1, ENSG00000286837, HGSNAT, SPIDR, NSMAF, AC084082.1, MYBL1, ENSG00000254027, INTS8, UQCRB, UQCRB-AS1, VPS13B, VPS13B-DT, ANKRD46, LOC101927245, ENSG00000253669, ENSG00000253320, NUDCD1, ENY2, EIF3H, MYC,
ZFAT, EXOSC4, AC109322.1, ENSG00000290230, BOP1, ZNF34, ENSG00000232104, UHRF2, KDM4C, NFIB, TOPORS, ENSG00000288684, TMEM8B, ZBTB5, FRG1HP, SMC5, ENSG00000268364, ZFAND5, ENSG00000288865, CKS2, SECISBP2, IPPK, ENSG00000158169, AL499604.1, MSANTD3,
PGAP4, RGS3, ATP6V1G1, PSMD5, PPP6C, TOR1A, MED22, TMEM250, PHPT1, DPH7, LOC100132857, MBTPS2, ACOT9, SAT1, SAT1-DT, LOC127933115, TAB3, KDM5C, ZMYM3, NONO, TSC22D3, NKRF, ENSG00000289864, RPL39, LOC107985694,
IDH3G, SSR4, AC245140.2, ISG15, ATAD3A, MIB2, AL691432.2, NADK, GNB1, GNB1-DT, TPRG1L, AL513320.1, ENSG00000283773, MICOS10, ENSG00000158747, USP48, ZNF436, ZNF436-AS1, ELOA, ELOA-AS1, AL020996.1, PDIK1L, GPATCH3, SLC9A1, FAM76A,
AL020997.5, YTHDF2, SRSF4, PUM1, PHC2, ENSG00000233246, CAP1, ZMYND12, PPCS, ZNF691, ZNF691-DT, RPS8, SNORD46, AL592166.1, SNORD55, LRRC41, UQCRH, ATPAF1, RNF11, NRDC, TTC4, ENSG00000233203, RNU6-830P, JUN, USP1,
LOC100418965, RPF1, SYDE2, RN7SL653P, DR1, ENSG00000223745, MIR760, LAMTOR5, LAMTOR5-AS1, ZNF697, H2BC21, PRPF3, MIR4257, GABPB2, VPS72, PSMB4, S100A10, GATAD2B, LOC101928059, SLC39A1, RPS27, ADAR, LAMTOR2, NTRK1, PFDN2,
NIT1, SDHC, AL592295.4, AL592295.5, TMCO1, COP1, STX6, GLRX2, DSTYK, BLACAT1, NUCKS1, RNU5A-8P, MIA3, AIDA, DEGS1, PYCR2, ENSG00000255835, ENSG00000230005, COA6, COA6-AS1, ENSG00000289057, ARID4B, GGPS1, TBCE, GTPBP4,
AL359878.1, PFKP, KLF6, MIR1915, MASTL, YME1L1, MAP3K8, ENSG00000289874, EPC1, ENSG00000233825, NCOA4, NRBF2, PBLD, UNC5B, BMS1P4-AGAP5, GLUD1P3, BMS1P4, ENSG00000290737, KIF20B, AL157400.3, FGFBP3-AS1, CCNJ, HIF1AN, LZTS2, OGA,
SMNDC1, TRUB1, PSTK, EEF1AKMT2, C10orf143, PPP2R2D, MTG1, SIRT3, PSMD13, CDKN1C, PHLDA2, DENND2B, EIF4G2, LOC101928053, LINC00958, UEVLD, ABTB2, ACCS, PRDM11, SLC35C1, DGKZ, MTCH2, ZDHHC5, FADS1, SNHG1,
SNORD25, SNORD26, ENSG00000288852, SART1, KLC2, LOC124902694, SPTBN2, LIPT2, LIPT2-AS1, RNF169, EMSY, EMSY-DT, PCF11, CCDC90B, ENSG00000255234, MTNR1B, TAF1D, BKGD, ENSG00000284057, CEP57, RBM7, C11orf71, ENSG00000255663, BUD13, BUD13-DT,
KMT2A, ARHGEF12, ROBO3, ENSG00000256030, PRMT8, AKAP3, NDUFA9, ENSG00000255639, ZNF384, ENSG00000289303, COPS7A, AC125494.3, ENSG00000288814, TPI1, C12orf57, RNU7-1, U47924.2, GABARAPL1, SMIM10L1, AC134349.1, H4C16, AEBP2, AC087239.1, ENSG00000289928, IPO8,
SINHCAF, RESF1, ENSG00000255760, YARS2, AC087588.3, ENSG00000257718, LRRK2, LINC01779, ENSG00000273015, ENSG00000289229, SCAF11, ENSG00000289046, TROAP, PRPF40B, ATF7, ATF7-NPFF, ATP5MC2, TIMELESS, HSD17B6, PRIM1, CTDSP2, KICS2, ENSG00000243024, ATP2B1, ATP2B1-AS1,
METAP2, TMPO, TMPO-AS1, NUP37, PARPBP, CRY1, AC078929.1, ENSG00000289311, ATXN2, ATXN2-AS, BRAP, ACAD10, TRIAP1, GATC, MLEC, PSMD9, ENSG00000256950, AC069503.4, ABCB9, GTF2H3, EIF2B1, MICU2, POMP, ENSG00000289569, UBL3,
EXOSC8, SUPT20H, NAA16, RB1, RB1-DT, DLEU2, SPRY2, ENSG00000289878, TEX30, PRECSIT, RABGGTA, AL096870.6, AL096870.8, PPP2R3C, PRORP, ENSG00000258790, SEC23A, SEC23A-AS1, MIA2, PRPF39, PRPF39-DT, RN7SL1, POLE2, SAV1, ENSG00000289866,
GCH1, MAPK1IP1L, KCNH5, MAX, ENSG00000133961, GPATCH2L, AC016526.4, PPP4R3A, CPSF2, NDUFB1, WARS1, WDR25, PACS2, TEDC1, ZNF770, KNSTRN, SPPL2A, TCF12, ENSG00000285253, VPS13C, ENSG00000259251, PIAS1, CLN6, TLE3, CLK3,
IMP3, TMED3, PDE8A, MRPS11, MRPL46, AEN, FAM234A, DECR2, UNKL, TBL3, ENSG00000277602, ECI1, SRRM2, SRRM2-AS1, TRAP1, ENSG00000260430, UQCRC2, AC092119.2, PALB2, DCTN5, CLN3, ENSG00000261832, CD2BP2, ENSG00000260219, ZNF764,
FBRS, SRCAP, SRCAP-AS1, ENSG00000280211, MIR762HG, MIR4519, ZNF668, PHKB, ITFG1, RPGRIP1L, FTO, CFAP20, ENSG00000260927, FBXL9P, TMEM208, SLC7A6, EXOSC6, ATXN1L, KARS1, ENSG00000166848, OSGIN1, BANP, TIMM22, CRK, RILP,
OVCA2, AC090617.10, SGSM2, MNT, CLUH, AC005696.1, HASPIN, ZNF232, ZNF232-AS1, NUP88, RPAIN, BACC1, ELP5, CTDNEP1, SLC2A4, RPL26, ENSG00000263809, ENSG00000288750, CFAP52, STX8, LOC124900402, AC010761.6, TP53I13, ENSG00000290082, AC104564.4,
RPL21P123, ATAD5, LIG3, RAD51D, PEX12, ACACA, CWC25, MIR4727, RPL19, EIF1, DHX8, HEXIM2, ENSG00000224505, KPNB1, ATP5MC1, MRPS23, ENSG00000279069, SRSF1, ENSG00000266086, TACO1, MAP3K3, GNA13, PSMD12, NOL11, BPTF,
AC005332.1, CDC42EP4, MRPL58, ATP5PD, KCTD2, MRPS7, GGA3, SLC25A19, MFSD11, SRSF2, MIR636, TNRC6C, CHMP6, BAIAP2-DT, RENO1, MAFG, ASPSCR1, DUS1L, FASN, SMCHD1, PPIAP56, ZSCAN30, ZNF271P, AC011815.1, ATP5F1A,
TCF4, TPGS1, ENSG00000267751, GPX4, CIRBP, C19orf25, CHAF1A, ZNF121, ZNF627, ENSG00000257355, ZNF878, FARSA, ENSG00000267582, SLC35E1, LOC105372295, MED26, ENSG00000141979, MYO9B, GTPBP3, RPL18A, SSBP4, NR2C2AP, GATAD2A, GRAMD1A, RBM42,
TBCB, POLR2I, SNRPA, ACTMAP, ZNF574, ENSG00000289115, GSK3A, ENSG00000279539, SMG9, PPP1R37, ENSG00000267348, DMWD, INAFM1, PIH1D1, PRR12, KCNC3, PPP2R1A, ZNF816, ZNF816-ZNF321P, RPS9, LENG9, ZNF805, RPS5, MIR4754, RN7SL525P,
RPS7, LOC124907726, ITGB1BP1, CPSF3, NOL10, RN7SL832P, GREB1, TTC32, ENSG00000271991, UBXN2A, FAM228B, CENPO, PTRHD1, RAB10, CAD, MPV17, WDR43, LINC01126, LOC100506235, ERLEC1, ENSG00000115239, ENSG00000289943, SERTAD2, ACTR2, ENSG00000273763,
LOC105369167, AC017083.1, VAX2, ENSG00000277764, FBXO41, MOB1A, GCFC2, AC005034.6, DUSP2, PDCL3, AC007278.2, FHL2, LIMS1, GCC2-AS1, RANBP2, PTPN4, UGGT1, ENSG00000289982, NMI, ARL6IP6, PRPF40A, KCNH7, METTL5, GAD1, GORASP2,
ATF2, MIR933, AC096649.1, PJVK, COL5A2, WDR75, ENSG00000288866, OSGEPL1, OSGEPL1-AS1, GLS, CARF, WDR12, ATIC, CTDSP1, PTMA, COPS7B, COPS8, COPS8-DT, DUSP28, HDLBP, SEPTIN2, ZCCHC3, SRXN1, TMEM74B, NSFL1C,
PCED1A, VPS16, MAVS, KAT14, PET117, PYGB, GINS1, DYNLRB1, PIGU, RAB5IF, MANBAL, SRSF6, ENSG00000288000, SDC4, DBNDD2, TP53RK, ENSG00000271784, ENSG00000289895, GNAS, NELFCD, ENSG00000285091, SLCO4A1, AL357033.1, ENSG00000268858, TPD52L2,
ENSG00000290226, TMEM50B, GART, SON, DYRK1A, AP001437.2, PDXK, DGCR2, AC004471.1, AC007731.3, LZTR1, AC002470.1, ENSG00000284130, YDJC, ENSG00000286129, TFIP11, TFIP11-DT, RNF185, MIR3928, EIF3D, GTPBP1, PACSIN2, TBC1D5, LOC105376975, KCNH8,
EXOSC7, ZDHHC3, PTPN23, PTPN23-DT, CSPG5, RBM6, ABHD14B, BAP1, GNL3, PBRM1, APPL1, HESX1, RPP14, HTD2, GBE1, HTR1F, LOC105377198, TFG, ENSG00000241529, ADPRH, ENSG00000272967, OSBPL11, SLC35G2, DIPK2A, PLSCR1,
SELENOT, SIAH2, ENSG00000289005, MBNL1, MBNL1-AS1, SLC33A1, ENSG00000284952, LOC105374174, ENSG00000240875, SLC7A14, MMACHCP1, B3GNT5, POLR2H, MAEA, SLC75A1, ENSG00000249673, MRFAP1, ACOX3, LAP3, NCAPG, DCAF16, PI4K2B, GNPDA2, CLOCK, ANKRD17-DT,
NUP54, ENSG00000286074, MTTP, TRMT10A, PPP3CA, JADE1, SCLT1, C4orf33, USP38, USP38-DT, C4orf46, ENSG00000248925, PDCD6, PDCD6-AHRR, LINC02226, MIR4458HG, AC091965.1, RAD1, BRIX1, NADK2, RICTOR, ENSG00000289196, RPL37, ANXA2R, PLK2,
NDUFAF2, CCDC125, MCCC2, RASA1, AC016556.1, SLC12A2, ISOC1, SKP1, ENSG00000280987, UBE2D2, CYSTM1, APBB3, SLC35A4, MIR6831, DIAPH1, ENSG00000228737, DELE1, NR3C1, LARS1, GRPEL2, ENSG00000285736, GALNT10, CNOT8, PWWP2A, STK10,
RUFY1, MAML1, RACK1, SNORD95, LINC01011, AL138831.2, ENSG00000288904, RIOK1, CAGE1, TMEM14C, SMIM13, SIRT5, ENSG00000272269, NUP153, H4C2, H4C3, H2BC11, H2BC12, MIR3143, H2AC12, H2AC15, ENSG00000224157, ENSG00000289829, HSPA1B, MIR219A1,
RING1, ENSG00000288751, ENSG00000271362, HMGA1, TAF11, CCND3, CUL7, DLK2, AL136131.3, FAM135A, FAM135A-AS1, SLC17A5, TBX18, SYNCRIP, PNRC1, UBE2J1, NDUFAF4, CEP57L1, PPIL6, TRMT11, ECHDC1, EPB41L2, STX7, ENSG00000283265, VTA1,
NMBR, PEX3, ADAT2, RNA5SP221, PPIL4, FBXO5, AL080276.2, EZR-AS1, TAGAP, ENSG00000288845, EIF3B, FSCN1, RNF216, DAGLB, INTS15, NUP42, ENSG00000289109, ENSG00000288962, GARS1, NT5C3A, CCM2, BCL7B, BUD23, DNAJC30, STX1A,
RSBN1L, DBF4, SLC25A40, AKAP9, GATAD1, ASNS, ARPC1A, ENSG00000284292, LOC105375421, MCM7, AP4M1, TRAPPC14, ZCWPW1, IFRD1, ING3, WASL, WASL-DT, ZNF800, SND1, ENSG00000240790, TNPO3, TPI1P2, ZC3HAV1, GSTK1, TPK1,
AC073140.2, ZNF425, RN7SL521P, PRKAG2, PAXIP1, PAXIP1-DT, NPM2, BRF2, GPAT4, ENSG00000253133, SLC20A2, MCM4, PRKDC, YTHDF3, ENSG00000270673, RRS1, RRS1-DT, ENSG00000253677, E2F5, VIRMA, VIRMA-DT, DPY19L4, PLEKHF2, RPL30, ENSG00000288752,
POLR2K, AZIN1, ENSG00000289653, RIMS2, LRP12, EBAG9, EBAG9UORF, NTAQ1, LINC00964, EFR3A, RFX3, ENSG00000288963, RPS6, CAAP1, IFT74, C9orf72, LINGO2, HINT2, SLC25A51, C9orf40, ENSG00000203321, NAA35, ISCA1, TUT7, IARS1,
RNF20, RAD23B, UGCG, DENND1A, MIR219A2HG, LOC124900275, AIF1L, ENSG00000289000, TSC1, CAMSAP1, NOTCH1, NALT1, SNHG7, ENSG00000288873, SYAP1, USP9X, ENSG00000288759, HUWE1, YIPF6, ENSG00000289038, PBDC1, NKAP, ENSG00000282933, RHOXF1P1, CUL4B,
RTL8A, C1orf159, ACAP3, PUSL1, C1orf174, LINC01134, ACOT7, H6PD, DFFA, SRM, MTHFR, AKR7L, HP1BP3, RAP1GAP, LINC00339, LINC01635, ENSG00000289694, CDC42, ENSG00000285752, SRSF10, PPP1R8, ENSG00000286433, MATN1-AS1, AGO3, STK40,
LSM10, NDUFS5, YBX1, AL139289.3, ST3GAL3, ENSG00000236200, RNU5D-1, KIF2C, AKR1A1, POMGNT1, CMPK1, FAF1, ENSG00000290102, EPS15-AS1, OSBPL9, TUT4, COA7, ATG4C, LEPR, LEPROT, DDAH1, RPL5, SLC35A3, AC118553.1, ENSG00000283761,
STXBP3, AMPD2, WDR77, ATP5PB, TRIM33, NRAS, CSDE1, ENSG00000289565, LOC124904613, RNVU1-21, MIR5087, RPRD2, ENSG00000289935, DENND4B, TPM3, UBE2Q1, SHC1, SLC50A1, RUSC1, HAPLN2, METTL25B, ISG20L2, COPA, NCSTN, SFT2D2,
GORAB, GORAB-AS1, ENSG00000236021, C1orf220, NIBAN1, IVNS1ABP, RO60, UCHL5, CAMSAP2, TIMM17A, ADIPOR1, AVPR1B, AVPR1B-DT, SLC30A1, LINC02608, GPATCH2, SPATA17, BROX, SNAP47, IBA57-DT, H2AC25, H2BC26, ACTA1, EGLN1, LOC124904559,
HEATR1, PGBD2, ADARB2-AS1, ENSG00000288755, RBM17, TAF3, CDC123, NUDT5, WAC, EPC1-AS1, ITGB1-DT, NRP1, CUL2, ZNF33B, LOC105378268, ENSG00000254929, ADO, RUFY2, CCAR1, DDX50, KIFBP, ASCC1, ANAPC16, DNAJB12, ECD,
FAM149B1, POFUT4, ENSG00000279689, CAMK2G, COMTD1, GHITM, HECTD2, FGFBP3, ENTPD1-AS1, PIK3AP1, HPS1, HPS1-AS1, ENSG00000289758, CWF19L1, SCD, AC010789.2, KCNIP2-AS1, ARMH3, GBF1, C10orf95-AS1, TRIM8, ENSG00000272933, INA, SHTN1, AC023283.1,
RGS10, BAG3, NSMCE4A, FAM24A, ENSG00000258539, TUBGCP2, ZNF511, ZNF511-PRAP1, CYP2E1, RNH1, RPLP2, PNPLA2, POLR2L, AP2A2, TSSC4, AKIP1, ZNF143, ZNF143-AS1, ADM, RNF141, IRAG1-AS1, TEAD1, COPB1, NUCB2, TSG101,
ENSG00000289499, FANCF, NAT10, PEX16, ENSG00000289990, CKAP5, LRP4-AS1, CSTPP1, FNBP4, CTNND1, VPS37C, DDB1, FTH1, ENSG00000279491, MTA2, ROM1, EML3, UBXN1, STX5, STX5-DT, RTN3, OTUB1, ZNHIT2, AP003068.3, CAPN1,
CAPN1-AS1, ENSG00000290026, RELA, RELA-DT, AP001107.5, BBS1, TOP6BL, PC, ANKRD13D, POLD4, NUMA1, LRRC51, LRTOMT, UCP2, AP003717.4, INTS4, PRCP, DDIAS, DDX6, AP004609.3, ZNF202, ENSG00000290080, CHEK1, ENSG00000288907, ST3GAL4,
GSEC, PRDM10, PRDM10-DT, NECAP1, ENSG00000279865, ATF7IP, STRAP, INTS13, FGFR1OP2, AC012673.1, DNM1L, ARID2, SLC38A1, ADCY6, ADCY6-DT, PRKAG1, TUBA1A, COX14, AC074032.1, TMT1A, SLC4A8, PFDN5, ENSG00000288663, AVPR1A, ENSG00000279444,
LEMD3, LOC124902953, TMBIM4, ENSG00000228144, CAND1, RAP1B, PTPRR, KRR1, ZDHHC17, E2F7, LINC02453, ANKS1B, AC078916.1, HSP90B1, TTC41P, MIR3652, TDG, ENSG00000288744, PRDM4, SH2B3, ERP29, TMEM116, TBX3, FBXO21, PEBP1,
GCN1, P2RX4, RHOF, AC084018.2, PITPNM2, RILPL2, SFSWAP, PGAM5, ZNF26, ENSG00000261485, PROSER1, NHLRC3, SUGT1P3, AKAP11, GTF2F2, COG3, TRIM13, MIR3613, ENSG00000233672, WDFY2, DIS3, PIBF1, CLN5, ENSG00000283208, POU4F1,
UGGT2, UBAC2, UBAC2-AS1, AL355338.1, ERCC5, EFNB2, ABHD13, OSGEP, APEX1, RNASE4, AJUBA, TM9SF1, ENSG00000288820, AP4S1, BAZ1A-AS1, INSM2, MIA2-AS1, FKBP3, GNPNAT1, GNPNAT1-DT, PSMA3, GPR135, ZBTB25, ZBTB1, FNTB,
VTI1B, ZFP36L1, SIPA1L1, PTGR2, ENSG00000258653, BBOF1, ENTPD5, ABCD4, YLPM1, TTLL5, ERG28, RN7SKP17, POMT2, GSTZ1, SNW1, SLIRP-OT1, GTF2A1, GTF2A1-AS1, UBR7, GON7, PAPOLA, ENSG00000260806, ENSG00000258982, PPP2R5C, ZNF839,
NIPA2, MKRN3, UBE3A, MTMR10, ENSG00000259720, LINC02352, RPUSD2, INO80, LOC105370791, TTBK2, MAPDA, LCMT2, ELL3, TRIM69, AFG2B, COPS2, ENSG00000259467, GABPB1, GABPB1-IT1, AHCYP7, AP4E1, ENSG00000273674, LEO1, ENSG00000259301, TEX9,
BNIP2, TLN2, SPG21, TIPIN, MAP2K1, ENSG00000260007, FEM1B, ENSG00000260657, PML, SNUPN, SNX33, UBE2Q2, FBXO22, TLNRD1, MESP1, IDH2, ENSG00000259685, PRC1, ENSG00000289200, MEF2A, MPG, CAPN15, ANTKMT, CLCN7, ENSG00000255513,
SNORD60, SNHG19, ENSG00000281010, MLST8, E4F1, ATP6V0C, ENSG00000259784, HCFC1R1, THOC6, ZNF263, LINC01569, ZNF500, NUBP1, ENSG00000289073, ZC3H7A, AC010654.1, NDE1, MARF1, MIR484, AC145285.6, QPRT, TAOK2, ZNF771, ZNF768, ENSG00000278922,
ZNF646, BCKDK, KAT8, AC135050.5, LONP2, RBL2, GNAO1, CX3CL1, DOK4, CNOT1, CIAO2B, CBFB, NOL3, E2F4, ELMO3, LOC100505942, EDC4, ENSG00000261884, PSMB10, NIP7, COG8, NFAT5, MIR1538, CMTR2, LOC102723786,
PSMD7, PSMD7-DT, GLG1, AC009139.1, COX4I1, EMC8, CHMP1A, SPATA33, DRC4, VPS53, GLOD4, MRM3, YWHAE, INPP5K, PITPNA-AS1, SLC43A2, PAFAH1B1, NCBP3, ZZEF1, CYB5D2, RABEP1, EIF4A1, ENSG00000264772, ENSG00000288748, ENSG00000288929,
PIK3R5, PIK3R5-DT, TTC19, ZSWIM7, COPS3, PEMT, AC020558.1, SHMT1, TLCD1, TRAF4, NF1, MIR4733HG, MIR4733, AC004147.5, PIGW, MYO19, TADA2A, KRTAP4-5, CNP, STAT3, HSD17B1-AS1, RPL27, CCDC43, ENSG00000279879, NMT1,
DCAKD, KPNB1-DT, UBE2Z, ENSG00000248278, XYLT2, LUC7L3, ENSG00000290039, SKA2, APPBP2, ENSG00000259349, DCAF7, ENSG00000288894, SMARCD2, NT5C, ENSG00000279035, MIF4GD, ENSG00000265342, MIR3678, PRPSAP1, MGAT5B, SYNGR2, AC120024.1, AC139149.1, FAAP100, AC139530.1,
ENSG00000262660, MRPL12, ENSG00000265179, NDC80, METTL4, CBX3P2, CHMP1B, SEH1L, TTC39C, ENSG00000264193, TRAPPC8, ZNF397, ELP2, TPGS2, KIAA1328, MEX3C, PHLPP1, RTTN, LOC105372180, ATP9B, ENSG00000266933, HCN2, ATP5F1D, MIDN, ENSG00000288704,
MBD3, ADAT3, SCAMP4, GADD45B, TLE6, DOHH, FEM1A, AC005523.1, LONP1, ENSG00000289543, SNAPC2, ZNF558, MBD3L1, AC008734.2, FBXL12, PPAN, PPAN-P2RY11, ILF3, ILF3-DT, ZNF653, ENSG00000267477, ZNF440, ZNF791, ZNF490, LYL1,
TRMT1, ASF1B, ADGRL1-AS1, DNAJB1, WIZ, FAM32A, EPS15L1, ENSG00000289330, USE1, MRPL34, CCDC124, ARRDC2, LSM4, ISYNA1, ENSG00000269303, NFKBID, WDR62, THAP8, ENSG00000279504, ZNF461, ZNF527, PSMD8, SIRT2, NFKBIB, PAK4,
GMFG, SAMD4B, AC011445.2, PAF1, MED29, ZNF546, AKT2, EGLN2, TMEM91, ARHGEF1, ATP1A3, ENSG00000285505, ERF, ENSG00000268643, CIC, ENSG00000279407, AP2S1, ZC3H4, MEIS3, KDELR1, CYTH2, LOC105372430, FTL, RPS11, PRMT1,
ENSG00000268889, ENSG00000269181, ZNF614, NAT14, ZNF524, ZNF784, U2AF2, ZNF8-ERVK3-1, ZNF8-DT, ZNF8, RNASEH1, RNASEH1-DT, ENSG00000286905, YWHAQ, E2F6, SMC6, GEN1, SF3B6, TP53I3, FOSL2, DPY30, ENSG00000288937, BIRC6, CDC42EP3, ZFP36L2,
SPTBN1, RTN4, MTIF2, CCDC88A, CCT4, AFTPH, ENSG00000260101, PCBP1-AS1, EMX1, SMYD5, BOLA3, BOLA3-DT, MRPL19, TGOLN2, ENSG00000290110, EIF2AK3-DT, TMEM127, EIF5B, RNF149, GCC2, CCNT2, UBXN4, QTMAN, STAM2, AC079790.2,
DCAF17, METTL8, PDK1, ENSG00000225205, LOC100289479, PMS1, ORMDL1, NBEAL1, NDUFS1, EEF1B2, KANSL1L, USP37, CNOT9, DNPEP, DNPEP-AS1, STK11IP, LRRFIP1, PER2, ENSG00000283635, HDAC4, HDAC4-AS1, DTYMK, C20orf96, SDCBP2, SDCBP2-AS1,
ZNF343, ATRN, ADISSP, ZNF133, SEC23B, ENSG00000226465, DUSP15, ZNF341, LOC124904890, MYH7B, GSS, TRPC4AP, GDF5, AL035420.1, TTI1, RPRD1B, CTSA, NEURL2, ZNF335, SLC12A5-AS1, CSE1L, CSE1L-DT, SNORD12C, ENSG00000274760, CEBPB,
CEBPB-AS1, PTPN1, PARD6B, MIR3195, ARFRP1, ZGPAT, APP, USP16, AF129075.2, ENSG00000156273, SOD1, ENSG00000234509, IFNGR2, ENSG00000159216, HLCS, ENSG00000287088, LSS, MCM3AP-AS1, PRMT2, HDHD5, HDHD5-AS1, BCL2L13, KIAA1671, XBP1, AP1B1,
ENSG00000290778, NEFH, PES1, PATZ1, ENSG00000213888, EIF4ENIF1, AL096701.4, DEPDC5, ENSG00000285404, APOL2, TXN2, ANKRD54, DDX17, JOSD1, RBX1, EP300, MIR1281, PHF5A, LOC124905134, ENSG00000235159, ENSG00000289044, PIM3, SCO2, LOC124906209, ARL8B,
AC026202.2, THUMPD3, AC026191.1, TATDN2, ENSG00000289763, PPARG, RAF1, ENSG00000290072, RPL32, IQSEC1, STT3B, NKTR, SACM1L, ENSG00000230530, SMARCC1, NME6, ENSG00000289043, MIR191, GMPPB, DCAF1, ACY1, SCAANT1, PPP4R2, CGGBP1, C3orf38,
TBC1D23, AC129803.1, CIP2A, DZIP3, ATG3, TIMMDC1, ENSG00000272662, FAM162A, PLXNA1, LINC01471, ISY1, ISY1-RAB43, ENSG00000288996, TMCC1, MRPL3, LOC105374114, DBR1, LRRC78P, ATR, TIPARP, LINC00886, SHOX2, SMC4, PPM1L, NMD3,
TERC, Telomerase-vert, PRKCI, NDUFB5, MRPL47, ENSG00000288698, FXR1, SNHG33, EIF2B5, PSMD2, EPHB3, LPP, LPP-AS2, CCDC50, OPA1, EEF1A1P23, LSG1, DYNLT2B, TM4SF19-AS1, ENSG00000272741, RUBCN, FYTTD1, PCGF3-AS1, MXD4, LRPAP1,
TMEM128, ENSG00000289032, AC097382.3, CPEB2, RHOH, FRYL, CEP135, AASDH, ENSG00000269921, SRP72, ENSG00000289393, CXCL2, ENSG00000289241, USO1, ENOPH1, LIN54, PPA2, SNHG8, SNORA24, SPRY1, PRMT9, FBXW7, ETFDH, DDX60L, GALNT7-DT,
HMGB2, ENSG00000288728, FBXO8, ENSG00000188002, SDHAP3, MRPL36, FBXO4, ANXA2R-AS1, SNX18, AC008937.1, MAST4, PIK3R1, AGGF1, ENSG00000285000, LHFPL2, KRT18P45, CCNH, ENSG00000285190, LYSMD3, CHD1, NUDT12, SRP19, DMXL1, ENSG00000249494, SLC12A2-DT,
XTBD1, TXNDC15, SNHG4, MATR3, PAIP2, FBXO38, ENSG00000247199, CSNK1A1, SLC26A2, HMGXB3, TIGD6, RBM22, EBF1, UBLCP1, ENSG00000288764, MAT2B, STC2, PDLIM7, TMED9, B4GALT7, CLK4, NQO2, NQO2-AS1, LINC02525, ECI2,
ECI2-DT, AL136309.4, SSR1, ENSG00000285219, NOL7, ENSG00000261071, RANBP9, STMND1, ID4, H4C4, H3C4, H3C12, AL358933.1, ZSCAN16-AS1, ZSCAN31, GNL1, HSPA1A, HSPA1L, AL645941.1, SLC39A7, RXRB, GRM4, ENSG00000288879, RPL10A, ABCC10,
XPO5, POLH, NFKBIE, CLIC5, ENSG00000225730, CILK1, DST, COX7A2, ENSG00000271793, ANKRD6, MAP3K7, PNISR, ENSG00000228506, SNX3, ENSG00000286562, SMPD2, GTF3C6, SLC60A2, SLC60A2-DT, HDAC2, ENSG00000228624, KPNA5, RNF146, RPS12, HBS1L,
LOC124901405, MTFR2, PEX7, SF3B5, TAB2, AL355297.2, MIR4466, RSPH3, TAGAP-AS1, ACAT2, SOD2-OT1, IGF2R, ENSG00000270419, PRKAR1B, AC072054.1, AP5Z1, TNRC18, ENSG00000290091, ZDHHC4, TMEM106B, CYCS, HOXA11, HOXA11-AS, NOD1, LSM5,
MATCAP2, SNHG15, MRPS17, SUMF2, LINC03006, RABGEF1P1, VPS37D, ABHD11, ENSG00000289059, APTR, TMEM243, CYP51A1, CYP51A1-AS1, ENSG00000231170, CCZ1P1, ENSG00000284707, LRCH4, FBXO24, AC254629.1, ORC5, KMT2E, ENSG00000239569, RINT1, NAMPT, NAMPT-AS1,
PNPLA8, LOC128031837, ENSG00000288640, METTL2B, LOC105375501, ENSG00000290319, COPG2, AC234644.2, AGBL3, ZNF786, LOC728743, GIMAP4, VPS37A, CNOT7, PCM1, DUSP4, DCTN6, DCTN6-DT, MAK16, POMK, TCEA1, CHCHD7, PLAG1, SDCBP, ENSG00000285655,
UBE2W, ENSG00000258677, ENSG00000286113, PEX2, ENSG00000288756, MRPS28, TPD52, RMDN1, NCALD, UBR5, ENSG00000253633, EMC2, TRPS1, UTP23, MAL2, DEPTOR, ENSG00000245330, CASC11, ASAP1, NDRG1, ENSG00000289050, TRAPPC9, TSNARE1, AC134682.1, GLI4,
RHPN1, ZNF623, PUF60, ENSG00000287222, SLC33A2, C8orf82, ZNF250, SLC1A1, PLPP6, PLIN2, ARHGEF39, ZCCHC7, LOC105376034, PABIR1, APBA1, AL162412.1, TLE1, TLE1-DT, CENPP, NOL8, TBC1D2, AL359710.1, PTGR1, POLE3, C9orf43,
TNFSF15, PHF19, RBM18, MRRF, HSPA5, HSPA5-DT, CDK9, MIR3960, MIR2861, MIR4672, DOLPP1, AL592211.2, GTF3C4, DDX31, RPL7A, WDR5, ENSG00000273249, LINC02846, MIR4674, TUBB4B, NELFB, BCLAF3, RPS6KA3, PRDX4, ENSG00000238123,
SUV39H1, SMC1A, RIBC1, DGAT2L6, AMMECR1, STK26, ZNF185, ABCD1, BCAP31, UBE2J2, SSU72, MEGF6, LRRC47, KCNAB2, AL031848.2, KLHL21, ERRFI1, ENSG00000238290, KIF1B, PGD, AGTRAP, CLCN6, ENSG00000276470, NPPA, ENSG00000275915,
ZBTB17, FBXO42, NECAP2, MICOS10-DT, ENSG00000270136, EIF4G3, LUZP1, PITHD1, GALE, PNRC2, SYF2, AL031432.4, RHCE, MACO1, LDLRAP1, SH3BGRL3, PIGV, MED18, PHACTR4, AL360012.1, RNU11, ENSG00000289291, KHDRBS1, TMEM39B, AL445248.1,
ZC3H12A, LITATS1, YRDC, SF3A3, PABPC4, FOXJ3, ENSG00000285728, P3H1, DPH2, PLK3, LINC01144, PIK3R3, BTF3L4, SCP2, DHCR24, AC096536.2, ENSG00000290013, MIER1, ANKRD13C, ANKRD13C-DT, CTH, ZRANB2, ZRANB2-DT, CTBS, ENSG00000284882,
PKN2, PKN2-AS1, GTF2B, ZNF644, RPAP2, GLMN, GFI1, GCLM, DPH5, DPH5-DT, PRMT6, EEIG2, GNAI3, ENSG00000290117, CSF1, CEPT1, DRAM2, DDX20, LOC101928718, RHOC, SLC16A1, PHTF1, VANGL1, SF3B4, CA14,
AC242988.1, MRPS21, MCL1, ENSA, LOC112268239, PYGO2, ENSG00000271380, CKS1B, EFNA1, TRIM46, KRTCAP2, MUC1, RUSC1-AS1, UBQLN4, MRPL24, PEAR1, DEDD, MGST3, ENSG00000224358, PRRC2C, RABGAP1L, IER5, ENSG00000289589, RGS16, ENSG00000273004,
TPR, ODR4, CDC73, ENSG00000229989, CSRP1, ADORA1, ENSG00000234775, SNRPE, PPP1R15B, ENSG00000288934, MDM4, YOD1, CD55, LINC00467, ENSG00000287033, BATF3, FLVCR1, FLVCR1-DT, SMYD2, CAPN2, TMEM63A, ENSG00000272562, ACBD3, LIN9, CDC42BPA,
JMJD4, ARF1, MRPL55, CCSAP, URB2, TAF5L, COG2, GNPAT, FSAF1, RBM34, ENSG00000289114, MTR, CEP170, SDCCAG8, ZNF672, NET1, PFKFB3, SFMBT2, ENSG00000278982, RPP38, RPP38-DT, NMT2, ENSG00000254635, ITGB1, ENSG00000230555,
ZNF485, CAP1P2, IPMK, ANK3, CDK1, CTNNA3, DDX21, VPS26A, TYSND1, PCBD1, ENSG00000289592, P4HA1, VCL, KAT6B, ZNF503, ZNF503-AS2, PPIF, TMEM254, ENSG00000230091, AL138767.1, IFIT5, PCGF5, ZNF518A, AC021037.1, RRP12,
KAZALD1-DT, BTRC, NPM3, KCNIP2, BORCS7, ENSG00000270316, AL358790.1, SFR1, MXI1, SHOC2, TCF7L2, SEC23IP, C10orf88, DPYSL4, PHRF1, TMEM80, TOLLIP, LOC101927708, ENSG00000284639, PGAP2, PPFIBP2, RIC3-DT, TRIM66, RPL27A, RRAS2,
PRMT3, EIF3M, CAT, TRIM44, API5, PHF21A, AMBRA1, ATG13, HARBI1, DDB2, PTPMT1, NUP160, CNOT12, CLP1, TKFC, TMEM138, CYB561A3, BSCL2, HNRNPUL2, HNRNPUL2-BSCL2, TTC9C, TEX54, SNORD27, ATL3, EHD1,
ATG2A, VPS51, ENSG00000278952, POLA2, ENSG00000285816, AP000944.6, ENSG00000289259, ZNRD2, ENSG00000260233, MAP3K11, DRAP1, C11orf68, RAB1B, TMEM151A, SLC29A2, ENSG00000255517, ZDHHC24, ACTN3, LRFN4, KDM2A, AP003419.2, GSTP1, ATG16L2, ENSG00000285693, RELT,
PAAF1, COA4, UVRAG, ENSG00000255507, PAK1, RAB30, RAB30-DT, CCDC83, ENSG00000279742, PRSS23, CTSC, GRM5, FUT4, SRSF8, FAM76B, MTMR2, YAP1, YAP1-DT, DCUN1D5, ELMOD1, ARHGAP20, PIH1D2, NKAPD1, ZW10, USP28,
RNF214, AP001267.2, DPAGT1, SPA17, SIAE, VPS26B, NCAPD3, AP001999.2, CCDC77, SCNN1A, VAMP1, RIMKLB, BORCS5, LOH12CR2, APOLD1, ENSG00000244573, ENSG00000290040, SLCO1C1, RECQL, GOLT1B, STK38L, CCDC91, AC022364.1, ERGIC2, ENSG00000276431,
BICD1, BICD1-AS1, GXYLT1, PUS7L, IRAK4, PCED1B, SENP1, PFKM, ENSG00000258017, TUBA1B, LIMA1, LARP4, ENSG00000289695, SLC4A8-AS1, EIF4B, AAAS, BLOC1S1, ENSG00000258311, PA2G4, AC034102.6, MYL6B, MYL6, MYL6B-AS1, PAN2, BAZ2A,
ATP5F1B, SNORD59A, NACA, AGAP2-AS1, XPOT, TBK1, ENSG00000289173, CNOT2, PRANCR, ENSG00000139323, MRPL42, CEP83, CEP83-DT, LTA4H, RIC8B, ENSG00000257545, PWP1, ALKBH2, UNG, TCHP, ANAPC7, HECTD4, RPL6, PTPN11, TPCN1,
FBXW8, PRKAB1-AS1, CIT, NRAV, COQ5, UNC119B, RNF34, SETD1B, LINC01089, VPS33A, ENSG00000256861, CLIP1, ZCCHC8, AC127002.2, ARL6IP4, CDK2AP1, ENSG00000279343, RAN, PUS1, ENSG00000255992, EP400, FBRSL1, AL355001.2, RPL21, ENSG00000275294,
BRCA2, ZAR1L, RFC3, SPART, SLC25A15, WBP4, KBTBD6, KBTBD6-DT, AL138963.4, RUBCNL, AL161421.1, SETDB2, EBPL, RNASEH2B, NEK3, RBM26, RBM26-AS1, TGDS, ENSG00000260992, RAB20, UPF3A, CHAMP1, PARP2, AL355075.4, RPPH1,
ENSG00000259171, MRPL52, TINF2, ENSG00000289979, G2E3, SCFD1, NUBPL, ENSG00000257155, EGLN3, BAZ1A, SRP54, ENSG00000258704, NEMF, KTN1, KTN1-AS1, AP5M1, EXOC5, PPM1A, AL122035.2, PLEKHG3, ACTN1-DT, ENSG00000259033, ZNF410, NEK9, AL049780.2,
AC007686.3, IRF2BPL, TDP1, BTBD7, AL132719.1, CINP, TECPR2, BAG5, COA8, ENSG00000256500, TJP1, AC022613.2, EMC7, PGBD4, DPH6, DPH6-DT, MEIS2, BUB1B, HAUS2, LRRC57, ENSG00000285942, MAP1A, MFAP1, CTDSPL2, ENSG00000259595,
MYEF2, ENSG00000244879, ARPP19, PIGB, PIGBOS1, LINC03065, TCF12-DT, SLTM, ENSG00000259238, RNU5B-1, C15orf61, IQCH-AS1, FAM219B, ENSG00000260235, PSMA4, ZFAND6, C15orf40, ENSG00000288850, BTBD1, MIR4515, WDR73, DET1, ENSG00000173867, LINC01586, MFGE8,
ENSG00000288872, SELENOS, SNRPA1, SNRPA1-DT, LOC124903567, HBA1, ENSG00000290010, LUC7L, ENSG00000277142, FBXL16, METRN, UBE2I, AC120498.9, CRAMP1, IFT140, NME3, ZNF598, FLYWCH2, PKMYT1, ZNF174, ZSCAN32, ADCY9, LOC105371062, UBN1, AC018767.3
